Organism: Homo sapiens
Source: Probes & Drugs

Targets (10):
- MAPT (microtubule associated protein tau): biochemical pActivity 4.65
- RAB9A (RAB9A, member RAS oncogene family): biochemical pActivity 5.25
- LMNA (lamin A/C): biochemical pActivity 4.9
- HCRTR1 (hypocretin receptor 1): cellular pActivity 5.83
- KMT2A (lysine methyltransferase 2A): biochemical pActivity 4.55
- AMPC: biochemical pActivity 4.15
- ALDH1A1 (aldehyde dehydrogenase 1 family member A1): biochemical pActivity 4.5
- MAPK1 (mitogen-activated protein kinase 1): biochemical pActivity 4.8
- SMN1 (survival of motor neuron 1, telomeric): biochemical pActivity 4.45
- MEN1 (menin 1): biochemical pActivity 4.55

Compound: PD226182
